Doxorubicin
Homo sapiens, Harmonizome dataset CTD Gene-Chemical Interactions

An anthracycline antibiotic that has formula C27H29NO11. (Chemical Entities of Biological Interest Ontology, CHEBI_28748)

Link: http://ctdbase.org/detail.go?type=chem&acc=D004317
Set type: chemical
Association: gene-chemical associations by manual literature curation
Measurement: association by literature curation

Genes (673):
HK2 RFC5 BDKRB1 SRGN NOX4 IREB2 TNNT2 HMMR PSMB2 MT-CO1 CFLAR ABLIM1 YAP1 MAPK14 RBBP8 AKT2 ECE1 CYP1A2 CCNB2 NAGLU EZH2 TLR4 GSR MT2A KIF23
AKT1 NBN UQCRB DIPK1A CD44 BUB3 PARK7 PTGS2 AQP4 KAZN ETFB TTF2 HFE PSMB3 GSTA4 PRDX6 PDHB CASP5 ANXA5 FOSL1 CDC7 RUNX1 SMC1A THBS1 CDK1
SPR MTOR DMD FOLR1 JUN RAB3B NCAPG CDKN2C ACADVL TMEM134 ABCC1 KIF15 CFB ZFP36L2 TGFB1I1 RBM17 PITPNC1 HSPB2 HMGN3 OR1I1 TNFRSF1B RFTN1 IL2 MAPK9 ERBB3
CHEK2 ATP2A1 CYLD TNNI3 OLR1 PIR CTSB RPS6 POR SORL1 RPA3 TPM1 PKIA SORT1 FUT4 PRKCD POLR1H RALBP1 PSMA7 FHL2 INHBA RPS6KB2 TTK APOB TMSB4X
BID NDUFA1 NRG1 IGFBP7 DKK1 LSM7 ANKRD1 CENPA UGCG CTSS PRDX5 MYH7 NOL3 RAB11FIP1 KLF5 EPOR MYC PLAU PSMA5 KHSRP MEN1 G6PD KL BFAR DKK3
EPCAM SMCO4 NFKB1 RAB6C LIG4 SFXN1 CTNNB1 THPO SOD2 SARNP MT-CO2 SLC5A5 GPX4 CD40LG FADD HOXA3 TRPC1 SKP2 FANCI RBL2 TMPO CSF3 HBEGF HAVCR1 TDG
HADH G0S2 FTMT CHEK1 CXCL5 PSPC1 TYMP WEE1 SGK1 REL GNAS DLC1 AGT CKM NONO GSTA1 TRIM28 GPSM2 MYLK HSD11B2 STAT3 SNRNP25 ALB FBXO32 NFKB2
OSBPL10 ALDH7A1 ADGRL1 MAP2K4 PRC1 CYP2J2 ATR KMT2A XIAP SPHK2 ZSCAN25 SERPINB2 STAT1 NPHS1 CARM1 TSPAN13 NPPB PSMA1 FTL FN1 EGF SRL PSMA4 HSF1 SIRT1
HNRNPM CCNB1 CBR1 THBD ZWINT HSP90AA1 CKAP2 DDIT3 ADA SLC9A1 ABL1 RPS6KA1 RNF19B ACE CREG1 NUDT15 OXTR HNRNPL ZNF394 PRDX3 URI1 HPSE RFC1 LTBP1 ABCG2
CD2AP XRCC3 TFAM NPPA CASP2 DONSON NUSAP1 ABCB4 GNPTAB PTEN EP300 CACYBP MAP2K3 EHMT2 FLI1 PSG4 AQP2 PDPK1 ATP5PD AVP TNFRSF1A MYH6 H2AX HMGB2 NUDT4
LMNB1 EMP2 BAD GATA4 HIF1A LOX HGF TNF PRDX1 TNNC1 TFPI2 PRKCA LTBP2 MACROH2A1 PRL AAMDC H1-4 NME1 ORC6 ABCC2 MFN2 PRUNE1 CFD CAV1 PMAIP1
KCNA5 FASLG HIPK2 HMOX1 DAG1 FTH1 PTK2 AKT3 CASP10 NFE2L2 HMGA2 CREBBP FABP3 PRKCI SKIC8 NPHS2 RPL6 RB1 GEN1 MYCBP CCND2 IFNG TAF1 ANAPC2 CCND3
EPO IKBKB ZDHHC11 SNX10 ABCC3 GHRL MAP2K6 PPP1CA ABCB5 SPP1 CDC25C SRD5A1 PRDX2 MB DFFA NOS2 MT3 IKBKG APOA1 BIRC5 HCLS1 EDN1 DENND2A TP73 BAK1
MCAM CSE1L NFKBIA SEPTIN6 HSPA5 UCP3 DNMT1 PSMA6 NSMAF CDKN1B RAD51 F2 APOBEC3C HOXB3 DES EGFR BECN1 CDK4 AIFM1 GPX1 AKR1C3 BMP4 DBI BACH1 CTSD
MCL1 ATP2A2 GOT1 CYCS BBC3 ALDH1A2 TFAP2A AKR1A1 TMEM97 IFNA1 COL6A3 C3 UMOD SLC14A2 CXCL8 HSPE1 DCPS KCNH2 BNIP1 CD59 TNFSF10 APAF1 GSTP1 IVNS1ABP LDHA
AOX1 ADD3 STIP1 PROC BUB1B TUFM IGFBP2 PTGER4 PRKDC MMP2 TRIM2 SYDE1 MYCN PTX3 AGL COX17 TRIM63 MDM2 HSD17B3 CYP1B1 BAX RHOA MMP1 MAPK3 IDH2
NOS3 MT1E MICAL2 RAP1A MMP9 LPAR1 TYMS BIK CCL2 PLN ST3GAL5 RANBP1 ALDH2 ATM ALDOA KIF4A SLC22A16 BCL2 E2F1 FAM171A1 NRP1 PSMA3 DSP PLCD1 CASP7
FUBP1 CLU ABCB1 FKBP1A CASP12 LMNA GGCX BBS4 HSDL2 NMT2 SMAD3 CASP3 MAPK10 MPO MVP GSK3B KIF1B PTCD3 TCF3 NAPSA BCL2L11 H3-7 OR10B1P MME TNFRSF10B
COX5A MFN1 SLC29A1 XDH AURKB PSMA2 LPCAT1 SMPD1 FKBP5 IGF1 MYT1 CKMT2 FKBP4 ETV6 CASP8 DTYMK GCLM ENO3 CDKN1A UQCRFS1 KIAA1549L RUNX3 TGFB1 STK26 GLRX
CYP1A1 PSMB7 CALR HNRNPD MAPK8 TLR2 NQO1 NOLC1 CDK2 PRNP EIF4EBP1 MAPT CFTR BIRC3 GUSB SERPINE1 QKI ELL3 RELA TP53 ACTN4 OIP5 FCGR3A VEGFC SLC25A4
PPARG GPR176 RBBP4 REV3L F7 TFF3 APOE RFC3 CCNE1 EIF2A CCNA2 MKI67 SOD1 NDC80 HSPB6 KANK1 MMP13 IL1A MAP2K2 TSC22D3 H4C15 CCND1 ANGPT1 GDF15 ERBB2
FASN YIPF3 VCAN CSF3R KIF20A GAPDH EIF2AK3 RIPK2 CIAPIN1 POLRMT GTSE1 RPS27L ACTA2 ERP29 BIN1 SOX17 ZEB1 H1-2 PSAP TMEM14A TMEM156 IL4 SCGB1A1 APP NME2
PRMT7 KEAP1 CCAR1 NFAT5 CS FRMD4A KRT18 ARL6IP5 TOP2B HSPA4 EIF4G1 TFRC AXL TNFRSF10A STC2 SUCLG1 IL6 ESR1 ATF4 PROCR CASP9 TBXA2R PTGS1 BCL2L1 RBL1
CBR3 EFCAB7 TPI1 DSC3 CASP6 ATP7A NR1I3 PPP1R1B SULT1A1 NR1I2 ID2 SGK3 MEST DPP4 FGF5 TF TIMP1 TGM2 BIRC2 GATA1 FSHB GLO1 FOXO1 ACO1 FAS
MAP4 DRAM1 GH1 COL18A1 SP1 MAD2L1 ATP5ME TCF7L2 HSPB1 RACGAP1 CYBB FANCL KNG1 GSTM1 AKAP12 TFPI EGR1 ACP1 SMAD7 TTN PSG6 MET HDAC1 VIM MAP2K1
BNC1 LHB SMAD2 SCGB2A2 TOP2A NAIP CAT CDY1 NR3C1 GNRHR SMAD4 NFATC3 CKB MAPK1 AGTR1 MOK VEGFA PTK2B HNRNPK IL10 BCL2A1 CEBPA PPARA ACTN1 CHUK
F3 HSPA1A HSPD1 ACO2 FOXO3 OAZ1 ACADL RPS6KB1 CNR1 DOCK4 BMX PARP1 GJA1 EDNRA GCLC IL1B SQSTM1 DLEU2 DZIP1 PGRMC1 MT-ND6 SRI AQP3
